photoreceptor cell outer segment organization (GO:0035845)
Homo sapiens, miEAA, GO Annotations indirect mature

microRNAs (91):
hsa-miR-106a-5p, hsa-miR-106b-5p, hsa-miR-1199-5p, hsa-miR-1234-3p, hsa-miR-125a-3p, hsa-miR-1283, hsa-miR-148b-3p, hsa-miR-150-5p, hsa-miR-155-3p, hsa-miR-17-5p, hsa-miR-186-3p, hsa-miR-18a-3p, hsa-miR-18a-5p, hsa-miR-18b-5p, hsa-miR-1913, hsa-miR-20a-5p, hsa-miR-20b-5p, hsa-miR-21-5p, hsa-miR-218-5p, hsa-miR-302a-3p, hsa-miR-302b-3p, hsa-miR-302c-3p, hsa-miR-302d-3p, hsa-miR-302e, hsa-miR-3065-3p,
hsa-miR-3124-3p, hsa-miR-3127-3p, hsa-miR-3159, hsa-miR-3160-5p, hsa-miR-324-3p, hsa-miR-331-5p, hsa-miR-335-5p, hsa-miR-338-3p, hsa-miR-3618, hsa-miR-3670, hsa-miR-3685, hsa-miR-372-3p, hsa-miR-373-3p, hsa-miR-384, hsa-miR-3934-5p, hsa-miR-4252, hsa-miR-4303, hsa-miR-4304, hsa-miR-4438, hsa-miR-4491, hsa-miR-449b-3p, hsa-miR-4517, hsa-miR-4530, hsa-miR-455-5p, hsa-miR-4657,
hsa-miR-4678, hsa-miR-4691-3p, hsa-miR-4707-3p, hsa-miR-4720-3p, hsa-miR-4731-5p, hsa-miR-4735-3p, hsa-miR-4761-5p, hsa-miR-4793-3p, hsa-miR-4804-3p, hsa-miR-508-5p, hsa-miR-5089-5p, hsa-miR-512-3p, hsa-miR-5186, hsa-miR-519d-3p, hsa-miR-520a-3p, hsa-miR-520b-3p, hsa-miR-520c-3p, hsa-miR-520d-3p, hsa-miR-520e-3p, hsa-miR-520g-3p, hsa-miR-520h, hsa-miR-526b-3p, hsa-miR-5589-5p, hsa-miR-5691, hsa-miR-619-5p,
hsa-miR-636, hsa-miR-6504-3p, hsa-miR-6506-5p, hsa-miR-6751-3p, hsa-miR-6756-3p, hsa-miR-6778-3p, hsa-miR-6805-3p, hsa-miR-6814-5p, hsa-miR-6871-3p, hsa-miR-6885-3p, hsa-miR-7107-5p, hsa-miR-7151-3p, hsa-miR-764, hsa-miR-766-3p, hsa-miR-7703, hsa-miR-93-5p
